Organism: Homo sapiens
Source: miEAA, NPInter mature

microRNAs (16):
hsa-miR-1207-3p, hsa-miR-1301-3p, hsa-miR-181a-2-3p, hsa-miR-183-3p, hsa-miR-25-3p, hsa-miR-3160-3p, hsa-miR-4273, hsa-miR-518a-3p, hsa-miR-527, hsa-miR-593-3p, hsa-miR-615-3p, hsa-miR-646, hsa-miR-877-3p, hsa-miR-92a-1-5p, hsa-miR-92b-3p, hsa-miR-93-3p

microRNA set: ELAC2
